Gene set: DG(22:0/0:0/22:6n3)
Species: Homo sapiens
Database: Harmonizome dataset HMDB Metabolites of Enzymes
Link: http://www.hmdb.ca/metabolites/HMDB56110
Set type: metabolite
Association: protein-metabolite associations by manual literature curation
Measurement: association by literature curation

Genes (108):
DGAT2, DGKE, AKAP13, CDS2, PLPP3, PLCG1, PLEKHM1, ARHGEF28, PRKCQ, DAGLB, DAGLA, PNLIPRP1, PRKCI, AWAT2, PRKD1, ROCK2, UNC13B, SGMS1, PNLIPRP3, PITPNM1, GAL3ST1, RASGRP4, DGKQ, CDS1, PLCD3,
PLCE1, CHPT1, TRPC6, DGKB, RASGRP2, DGAT2L6, CDC42BPG, PCYT1A, KSR1, PRKD3, DGKG, PLPP1, DEF8, SGMS2, UNC13A, RAF1, DGKD, MYO9B, VAV3, MOGAT3, PRKCG, PRKCH, RASSF1, PLCB1, PNLIPRP2,
ARHGAP45, PLCH2, DGKK, RASGRP1, VAV2, PNPLA4, CDC42BPB, SLC27A1, BRAF, ARAF, DGAT1, LPL, PRKD2, CDC42BPA, STAC3, PLEKHM3, LIPE, TNS2, PLCH1, PRKCE, PNPLA2, PGS1, MOGAT2, LIPC, PRKCD,
PLCZ1, CEL, DGKA, TRPC7, DGKI, PLCB4, LIPF, KSR2, ARHGEF2, LIPG, TRPC3, DGKH, PRKCZ, ARHGAP29, AWAT1, PLCB3, UNC13C, PLCG2, ROCK1, MOGAT1, CDIPT, PNLIP, PLCD1, PRKCB, PNPLA3,
CIT, PLPP2, RAPGEF2, PLCD4, PRKCA, PLCB2, GMIP, AGK
